# ligand-dependent

Organism: Homo sapiens
Source: Harmonizome dataset Phosphosite Textmining Biological Term Annotations
Set type: biological term
Association: protein-biological term associations by occurrence of biological term in abstracts of publications describing phosphosite on protein
Measurement: association by text-mining

Genes (74):
AGTR1 AHR AKT1 AR ATF1 C5AR2 CCR5 CREB1 CRK CSRP1 DOCK7 EGFR EPHB6 EPOR ERBB2 ERBB3 ESR1 FAS FLRT1 FLT3 FLT4 FTH1 GSK3B H3C1 HGS
IFNAR1 IL10RA ITGA3 JAK2 KDR KIT LCP2 LTB4R MAPK1 MAPK14 MAPK3 MET MST1R MTOR NCOA1 NCOA2 NCOA3 NCOA6 NPR1 NPR2 NR1H2 NR1H4 NR1I2 NR3C1 NR5A1
NTRK1 PDGFRB PGR PKN1 PLCG1 POLR2A PPARG PRKD1 PTK2 RAF1 RARA RET RGS16 ROS1 RPS6KB1 SHC1 SRC TEK TGM2 TSC2 TYK2 VAV1 VDR ZAP70
